Curated Gene Ontology annotations of one organism
Evidence codes: ISS sequence or structural similarity

host cell cytoplasm (cellular component, GO:0030430)
- gag-pol (Gag-Pol polyprotein): located in, ISS
- gag (Gag polyprotein): located in, ISS

host cell late endosome membrane (cellular component, GO:0044185)
- gag-pol: located in, ISS

host cell plasma membrane (cellular component, GO:0020002)
- P0DOH4 (Glyco-Gag protein): located in, ISS
- gag-pol: located in, ISS
- gag: located in, ISS

Organism: Cas-Br-E murine leukemia virus
